tricellular tight junction
Rattus norvegicus, Gene Ontology annotations

An specialized occluding junction where three epithelial cells meet. It is composed of a branching network of sealing strands that run perpendicularly to the bicellular tight junction at the point of contact between three epithelial cells in an epithelial sheet.

Identifier: GO:0061689
Parent terms: is a tight junction
Aspect: cellular component
Evidence codes: IBA biological aspect of ancestor; IEA electronic annotation; ISO sequence orthology; ISS sequence or structural similarity

Genes annotated directly (4):
- Ildr1 (immunoglobulin-like domain containing receptor 1): located in, ISO | part of, IEA
- Lsr (lipolysis stimulated lipoprotein receptor): is active in, IBA | located in, IEA; ISO
- Marveld2 (MARVEL domain containing 2): located in, ISO
- Sipa1l3 (signal-induced proliferation-associated 1 like 3): located in, ISS; IEA; ISO
